SOHLH1 (spermatogenesis and oogenesis specific basic helix-loop-helix 1)
Homo sapiens, ChEA3 tissue library, other lower GI

Content: genes co-expressed with the factor in samples of this tissue

Co-expressed genes (300):
CTD-2350C19.5, CKBP1, IGLV10-67, RBMY1HP, RP11-702F3.2, CTD-2244C20.1, ATP5MGP3, RP11-575N15.1, LCE2C, AC092013.1, TRIM60P13, AC009237.5, IL9RP4, RP11-640I15.2, RP11-104D21.1, RP4-581F12.1, TRIM60P15, LL22NC03-102D1.16, RP11-464I4.1, RP11-841C19.4, RP11-603B24.6, SPRR2B, AP000351.1, RP1-151B14.9, RP11-440D17.2,
RP11-72M10.7, SIGLEC26P, PRYP5, RP3-474G15.1, GTF2IP3, OR4A6P, RBPJP7, AC002314.4, FAM166AP10, RP11-101E5.2, RP11-446P9.1, TMEM97P2, RP11-701P16.3, CTD-2533K21.3, AF228730.13, RP11-358N4.3, LL22NC03-30E12.13, NKX2-8, KRTAP17-1, OR4H12P, RP11-72M10.8, AC124944.4, OR5J1P, CTD-2613O8.1, RP11-240G22.1,
XXBAC-BPG111L9.11, FAM8A2P, HNRNPMP2, RP11-489M13.2, OR9I2P, NUTF2P4, AC004129.7, CH17-118O6.4, JKAMPP1, HSPA8P17, OR4C9P, FLYWCH1P1, CTD-2396E7.7, MTND2P20, RP4-552O12.1, TAAR4P, DNM1P49, GS1-410F4.5, KRT125P, NPS, PRLH, RP11-114H7.3, RP11-21I4.4, RP11-244C20.2, RP11-2L13.1,
RP11-347H15.6, RP11-359P18.2, SEPTIN7P4, SMARCE1P7, TOMM22P3, TTC39CP1, ZNF736P6Y, RP11-781P14.3, VN1R33P, RP11-10A7.1, AC013467.1, OR8K4P, PIGPP2, RPL35AP, CTD-2060F24.1, IGLJCOR18, AC009477.7, AC009500.2, AC018880.1, ARAFP3, BCAS2P3, BOLA3P2, C1QL1P1, CBX1P5, CTB-10G5.1,
CTD-3187F8.12, FTLP18, KRTAP13-5P, KRTAP20-1, LELP1, MAGEB6B, MORF4L1P6, MTND5P41, NMS, NTF6B, OR10AF1P, OR12D1, OR1M4P, OR4A16, OR4A45P, OR4K12P, OR4K3, OR4K4P, OR5M1, OR6C7P, OR7C2, PCNPP2, PGBD4P4, PSMB7P1, RP1-52J10.9,
RP11-1109M24.15, RP11-113D6.3, RP11-162D9.1, RP11-204E4.4, RP11-286H14.2, RP11-323C15.1, RP11-38O14.6, RP11-419N10.6, RP11-463J7.3, RP11-496I2.4, RP11-521P1.1, RP11-56P9.4, RP11-712C7.2, RP11-81B23.1, RP11-93B21.1, RP13-177J6.4, RP4-657M3.2, RP4-800O15.3, RP5-1014O16.1, RPS27P5, TBC1D3P7, TP53TG3HP, UBE2V1P12, VN1R69P, VN1R70P,
VN1R79P, VN1R32P, RP11-420H19.1, OR5AL1, CLUHP11, HAUS8P1, HSPD1P15, NKX1-1, OR4V1P, RP11-232A1.2, RP11-419M24.2, RP11-983G14.5, RP13-359K18.1, RP3-437C15.2, ACTR3BP1, AC010731.4, KRTAP4-2, OR52E1, RP11-313I2.10, TRIM60P16, RP11-182E14.1, TRIM77, AC009237.13, AC009494.3, AF146191.8,
CTD-3051L14.14, DUXAP2, SLX9P3, GM2AP2, MRPL42P3, NDUFB4P7, OR4C5, OR5AZ1P, OR8H3, PIGPP4, RP11-10A2.1, RP11-135M8__A.1, RP11-170L3.5, RP11-361M10.4, RP11-432M8.3, ELOCP30, TIMM9P3, TRIM64C, USP17L27, USP17L28, USP17L29, USP17L30, USP17L5, RP11-616M22.10, RP11-162O12.1,
GNPATP, OR6C75, AC104698.2, AC083760.1, AC005609.2, EXOGP1, RP11-46D6.5, RP11-747E23.1, RP3-495O10.1, RP11-19P22.10, RP11-548K12.5, SDR42E1P1, VN1R68P, SEPHS1P7, RP11-157E21.3, RP11-321E2.6, OR5M14P, RP1-90J4.3, RP11-1217F2.18, RP11-163O19.16, ABC12-47043100G14.2, ABC8-43014700C16.1, ABC9-43961700F1.1, ABHD17AP7, AC004074.4,
AC004866.1, AC004911.2, AC005042.1, AC005176.3, AC005626.3, AC006070.12, AC006133.3, AC006335.10, AC006335.6, AC006366.3, AC006499.9, AC006548.26, AC006989.2, AC007274.2, AC007274.5, AC007322.1, AC007322.3, AC007322.5, AC007322.7, AC007742.3, AC007967.3, AC008173.1, AC008622.1, AC008641.1, AC008746.9,
AC008984.5, AC009121.1, AC009161.1, LINC03052, AC009237.4, AC009237.6, AC009480.4, AC009491.1, AC009892.2, AC009945.4, AC009947.2, AC009947.5, AC009969.1, AC010086.5, AC010141.4, AC010141.6, AC010141.8, AC010154.2, AC010468.3, AC010518.2, AC010518.3, AC011233.2, AC011380.1, AC012078.2, AC012363.1,
AC013403.13, AC013442.1, AC015818.6, AC016734.1, AC017019.1, AC017080.1, AC018880.2, AC018892.8, AC018902.1, AC022210.1, AC023274.4, AC026449.1, AC027124.3, AC037482.2, AC053503.2, AC055866.1, AC063956.1, AC063956.2, AC069157.1, AC069499.1, AC073130.2, AC073143.1, AC073987.2, AC074033.1, AC078974.2
